Organism: Mus musculus
Source: Alliance of Genome Resources disease annotations
Evidence codes: IEA electronic annotation; TAS traceable author statement

Associated genes (1):
- Hsf2bp (heat shock transcription factor 2 binding protein): implicated, TAS (Hsf2bp<em2Amp>) PMID:32845237 | implicated via orthology, IEA based on HSF2BP (Hsa)

Disease: primary ovarian insufficiency 19
A primary ovarian insufficiency characterized by irregular menses that cease in the third decade of life that has material basis in homozygous or compound heterozygous mutation in the HSF2BP gene on chromosome 21q22.
Identifier: DOID:0112278
Synonyms: POF19; POI19; premature ovarian failure 19
Parent terms: is a autosomal recessive disease; is a primary ovarian insufficiency
